# GOBP_REGULATION_OF_EXIT_FROM_MITOSIS

Organism: Homo sapiens
Source: MSigDB 2026.2.Hs, GO biological process

regulation of exit from mitosis

Members (15):
ANLN, BIRC5, CDC14A, CDC14B, CDC14C, CDC23, KNTC1, MAD2L1BP, NPM2, PPP1R9B, RGCC, SIRT2, TGFB1, UBE2C, ZW10

Exact source: GO:0007096
